Dermatitis Herpetiformis
Homo sapiens, DisGeNET, all sources

UMLS: C0011608
Class: Disease or Syndrome

Score below 0.1, mostly text-mined (43):
TGM2 HLA-DPB1 HLA-DQA1 TGM3 TNF DSG3 MMP1 AGA BCL2 CD79A COL17A1 DMD ATN1 ELANE ETFA FCAR FCGRT HLA-DQB1 ICAM1 IFNG IL4 IL5 CXCL8 IL13 IL17A
LTA MMP3 MMP12 MUC1 MYO9B PI3 PLAU PLG SELE SOAT1 TAP2 TFRC TGM1 VEGFA BEST1 CELIAC2 LOC102723407 LOC102724971
